microRNA set: monocyte activation (GO:0042117)
Species: Mus musculus
Database: miEAA, GO Annotations indirect mature

microRNAs (26):
mmu-miR-297a-5p, mmu-miR-126a-3p, mmu-miR-335-3p, mmu-miR-324-3p, mmu-miR-9-5p, mmu-miR-181a-5p, mmu-miR-301b-3p, mmu-miR-5101, mmu-miR-34b-5p, mmu-miR-467f, mmu-miR-128-3p, mmu-miR-129-5p, mmu-miR-7b-5p, mmu-miR-223-3p, mmu-miR-425-5p, mmu-miR-17-5p, mmu-miR-34a-5p, mmu-miR-340-5p, mmu-miR-1897-5p, mmu-miR-338-5p, mmu-miR-136-5p, mmu-miR-30e-5p, mmu-miR-692, mmu-miR-466f-3p, mmu-miR-15a-5p,
mmu-miR-669f-3p
